# PMC8967035-pone.0262378.s009.xlsx-5 nM Ful up-MCF7

Organism: Homo sapiens
Source: Enrichr library Rummagene signatures
Set type: gene sets mined from supplementary tables of open-access papers
Resource: https://rummagene.com/

Labelled up (50):
AMACR AMIGO3 ARG2 ARMCX5-GPRASP2 CD83 CDC14B CDC14C CYP2U1 DENND2C DNAJB5 DPF3 DYRK3 GABRB3 GDF15 GDPD1 GPATCH11 GPRASP2 HELZ2 HSPA2 IMPA1 KLF15 LIX1L LRP12 MAGEE1 MAGEH1
MAP2K6 MAPKBP1 MAPRE2 MED30 NAP1L2 NMNAT2 PCDH9 PGBD1 PGBD2 RAB8B RIT1 RNFT2 SAMTOR SLC31A2 TM4SF1 TPST1 TRIM21 TRIM68 ULBP1 ULBP2 ULBP3 ZKSCAN3 ZKSCAN4 ZNF483 ZNF569

Study: PMC8967035
